GO term: bile acid transmembrane transporter activity
Species: Gallus gallus
Database: Gene Ontology annotations
Description: Enables the transfer of bile acid from one side of a membrane to the other. Bile acids are any of a group of steroid carboxylic acids occurring in bile, where they are present as the sodium salts of their amides with glycine or taurine.
Identifier: GO:0015125
Parent terms: is a carboxylic acid transmembrane transporter activity; is a lipid transmembrane transporter activity
Child terms with annotated genes: bile acid:sodium symporter activity (3); canalicular bile acid transmembrane transporter activity (1); ABC-type bile acid transporter activity (1)
Aspect: molecular function
Evidence codes: IBA biological aspect of ancestor; IEA electronic annotation

Genes annotated directly (3):
- ABCB11 (ATP binding cassette subfamily B member 11): enables, IEA
- SLC10A1 (solute carrier family 10 member 1): enables, IEA
- SLC51A (solute carrier family 51 subunit alpha): contributes to, IEA

Genes annotated directly: enables, IBA (4):
SLCO1A2, SLCO1B3, SLCO1B1, SLCO1C1

Further genes annotated to more specific terms (2):
- SLC10A2 (solute carrier family 10 member 2)
- SLC10A4 (solute carrier family 10 member 4)
